respiratory burst
Xenopus tropicalis, Gene Ontology annotations

A phase of elevated metabolic activity, during which oxygen consumption increases; this leads to the production, by an NADH dependent system, of hydrogen peroxide (H2O2), superoxide anions and hydroxyl radicals.

Identifier: GO:0045730
Synonyms: metabolic burst; oxidative burst
Parent terms: is a metabolic process
Child terms with annotated genes: respiratory burst involved in defense response (1)
Aspect: biological process
Evidence codes: IBA biological aspect of ancestor; IEA electronic annotation

Genes annotated directly (3):
- ncf1 (neutrophil cytosolic factor 1): involved in, IBA
- ncf2 (neutrophil cytosolic factor 2): acts upstream of or within, IEA
- ncf4 (neutrophil cytosolic factor 4): acts upstream of or within, IEA

Further genes annotated to more specific terms (1):
cybc1
